r4 part of basolateral reticular formation
Mus musculus (genes given as human orthologs), Harmonizome dataset Allen Brain Atlas Adult Mouse Brain Tissue Gene Expression Profiles

Set type: tissue
Association: gene-tissue associations by differential expression of gene across tissues
Measurement: gene expression by in situ hybridization

High expression (208):
KIF12 SPACA3 ZNF169 RPA2 TGFB1I1 ADAMDEC1 SAP30L TUBB2A FLT4 HOXB4 TMIGD1 ARMCX6 MIPOL1 PYCR3 RRAGA NOL6 POLR3G PLXNA3 TMPRSS12 NUBP1 ETFBKMT TMEM62 PLG EFCAB11 STAT2
RND3 TPD52L3 ERCC5 CIDEA SLC4A9 GINS4 FKBP11 STK31 TMEM87A NFASC BUD23 CLTA KRT16 GET3 GSDME SPMIP9 SMU1 MNAT1 OR51I1 SAMD3 NOL9 ZFAND2A EXOC2 BCL6B LIPH
AP1G2 RNASEH2C COQ7 YTHDF3 KCTD15 ZDHHC19 CHD9 ANO4 ATPSCKMT RTN2 HOXD9 KDM2B EPRS1 HAO1 CDCP2 PLD1 COPE IFT122 INA DNAAF11 SLC35A3 ATP8B1 PTCD2 PRR14L DIAPH3
ARHGAP35 SAMD11 PYROXD1 ACADM REG3A BRIX1 RNF113A SKP2 RARS1 NDUFAB1 YPEL5 HPN TTC9C GSDMD CPD LAMTOR4 ICAM4 NDUFB10 RNASEH2A DIPK1A UBLCP1 ATG2A CETN2 GANC TEFM
DNAJC1 PPL FNDC10 SYT15 LSM4 TICRR ATAD2B SLC38A2 TXNDC9 UAP1 MRPL45 HSF2BP NR1D2 GDAP2 GATM LRRC69 FST AK9 SH2D3C EEA1 ZZEF1 APMAP MRGPRF CD48 SURF2
SMG8 APOBEC2 ERICH1 DBX1 ARAP3 SPRTN SARDH TEPSIN NUDT7 TBC1D31 IARS2 CRBN NDUFB4 NSUN2 PIGQ PEX14 C10orf88 MMRN2 MRPL12 PHOSPHO1 LMO1 GPR143 TATDN1 CA1 RAB8A
MAT1A POMT1 TOPBP1 FANCD2OS MRPL47 PUDP RXFP4 PRRT4 LDHC SLC7A2 GFUS SLC45A3 HAPLN1 PIGZ BLMH TARS2 RASGRF1 USP44 OR4B1 HGSNAT TMEM252 MTO1 GGA3 MOGS C16orf86
CDV3 TMEM216 UBD ATP7B MPPE1 HMG20B ZNF800 MRPL18 PRAM1 TALDO1 EID3 REL ERAL1 TTF2 ENTPD3 ACTA1 SDR39U1 PRELID3B AMER1 CLEC4A SMURF1 TGM1 RETSAT CASP14 MITD1
AKAP10 TRIM7 PLP1 DDX59 STYXL1 ZNF780A C1QL4 CHRNA1

Low expression (285):
MRGPRX4, SH3BP2, UNC5D, MEIOC, ALOX12B, OSR2, LOC152586, FAM110D, SLC46A2, FSHR, C8G, NCCRP1, C8orf76, GPR35, NPFF, DEFB116, RAD51C, FOXG1, RFX6, SH2D6, VWDE, CFAP96, ZNF608, HS1BP3, AQP2,
DNAJB13, CYP3A7, ZNF551, TMPRSS11E, MTARC2, SPAM1, TNS3, OR4K2, NPAS2, NDP, TMOD4, SLC22A16, ZNF865, MGST2, CXCR1, BSX, PKNOX2, GPR20, SLC22A6, ADAMTS20, ADAMTSL1, CLDN19, PDZRN3, NSMCE4A, KIF4A,
MRO, PIWIL4, E2F5, OR1Q1, PGK2, NMU, HIF3A, LRRC8B, CHP2, RS1, GLDC, OR5J2, PATE2, FZD3, LPAR5, ZBTB37, MYH13, LRRC38, TNFRSF18, OR10J5, PDLIM5, CNOT8, PCDHGA10, TROAP, B4GALT4,
BRD2, OR6B1, TCEANC, SLC9A3, COL8A2, P2RY6, KCNG3, DIPK1C, KPTN, SIX5, DBX2, ZBTB44, FMN1, OR1L6, CPNE2, NSL1, CD300LB, SPHK2, SLC38A11, DLX4, DDX6, BMP2, IRF5, PLA2G4F, ARGLU1,
FRMD6, MERTK, SERP2, H2AC15, TICAM1, CYRIA, NADK, SLC35D4, SERPINB2, KLHL41, AP1S3, CDH15, FER1L5, CCDC177, ARL4A, SNX33, MARVELD1, TERB1, ITGAL, SEMA4C, C16orf96, TSLIG2, PCDHGB3, ARL13A, TIGD5,
SYT16, HIC1, SNRNP40, STKLD1, GKN2, TMEM114, ALAS2, SLC39A8, RASAL3, ARID5A, PAQR6, CCDC63, RNF169, CRY1, ATP7A, AP5B1, FKBP10, L3MBTL3, MAN1C1, ITLN1, IL21R, TDRD5, ARMC10, ITGB2, THBS4,
AMN1, OR13A1, COQ4, BMP2K, NDST1, MBD2, TAS2R31, SLC36A2, LMTK3, CTRB2, TRPC7, GCM2, SLC66A1, ARL15, GCFC2, FAP, EFCAB9, SUSD5, SEC61A1, KAT2A, FOXC1, TNFAIP2, ADAP2, C1QTNF9B, KL,
C1QTNF3, DLC1, AP3D1, MTRF1L, TFCP2L1, TAC1, RGR, LOC102288414, SLC13A2, SIPA1L1, PRSS33, OSGEP, CD84, OR2T6, THEMIS, PLA2R1, GLCE, HPS1, SUSD6, POLQ, C5, IL18, GOLGA2, NR3C1, KDM6A,
ZNF778, ZC3H6, RTP2, JADE3, SYT8, REG3G, GATA5, PTH, CD53, ATF5, NOC4L, TOM1L1, OPN4, IL17RA, LOXL4, UNK, EFNA2, UNC5C, RHBG, PDX1, ACTRT3, ST14, TUBAL3, ALG3, LYRM9,
QSOX2, GARIN5B, ADAM18, STXBP2, SGIP1, UCHL5, KCNF1, CBLC, SPACA1, AUTS2, C17orf75, DPPA2, RAB8B, MAPK4, FREM2, ZNF697, BRDT, PMCH, CXCL10, BAZ1A, LAMC2, SLMAP, AMPD1, NUMBL, DPT,
GAL3ST3, RBM44, LAMP3, PRELID2, APH1B, GPA33, SELENON, KMT2C, NFYA, APOBEC4, FIRRM, GUF1, QRFP, FAM217B, SASH3, MEI4, CHST11, DRD1, PCDHGA1, CRHR2, ERBIN, GBX1, SMPD3, NWD2, RASL11A,
PCDHGA5, YPEL1, ACSS1, STUM, RNFT1, HPSE, XRN2, TMEM263, IL17RE, ZNF286A
